notum
Drosophila melanogaster, FlyBase phenotype annotations (phenotypic class, or the anatomical structure affected)

Dorsal plate of a thoracic segment (McAlpine, 1981).

Identifier: FBbt:00004552
Synonyms: dorsal tergal plate; thoracic tergum
Parent terms: is a region of integument; part of adult external thorax
Child terms with annotated genes: pronotum (29); mesonotum (284); metanotum (11)
Further genes annotated only to more specific terms: 301

Genes whose perturbation gives this phenotype (5):
- Dhc64C (Dynein heavy chain 64C): Dhc64C<F579Y> PMID:38949648
- dpy (dumpy): dpy<ov1> PMID:33545042
- dsh (dishevelled): dsh<1> PMID:31091453
- kmr (kramer): kmr<2> PMID:31091453; kmr<1> PMID:31091453
- qsm (quasimodo): qsm<F17fs> PMID:33545042
